Organism: Homo sapiens
Source: Enrichr library ARCHS4 IDG Coexp
Set type: genes whose expression correlates most with the named gene across public RNA-seq samples
Resource: http://amp.pharm.mssm.edu/archs4

Genes (299):
ABR AC005154.8 ADAM11 ADAM22 ADCY1 ADGRB2 ADORA1 AGAP2 AK5 ANKRD24 APBA1 APBA2 APBB1 APLP1 ARHGDIG ARHGEF4 ARNT2 ASPHD1 ASPNAT ASTN1 ATL1 ATOH1 ATP1A3 ATP1B2 ATP2B2
ATP2B3 ATP6V0A1 ATP6V0E2 ATP6V1G2 B3GAT1 B4GAT1 BRSK1 BRSK2 BSN C11orf87 CA11 CABP1 CACNG3 CACNG7 CADM2 CADM3 CALM1 CALM3 CALY CAMK2A CAMK2B CAMK2N1 CAMKK1 CAMKK2 CASKIN1
CCK CDH22 CDK5R2 CEND1 CHD5 CHN1 CHRM1 CHST1 CLCN4 CLIP3 CLSTN1 CLSTN3 CNKSR2 CNTNAP1 CPLX1 CPLX2 CPNE6 CTNNA2 CTNND2 DDN DIRAS1 DIRAS2 DKK3 DLG2 DLG4
DLGAP1 DLGAP3 DNAJC6 DNM1 DOCK3 DRP2 DUSP8 DYNC1I1 EIF4BP9 ENC1 ENO2 EPB41L1 FAIM2 FAM131B FAM163B FBXO2 FBXO41 FBXO44 FRMPD4 GABARAPL1 GABBR1 GABBR2 GABRA1 GABRD GABRG2
GALNT17 GAS7 GDI1 GNAO1 GPR162 GPRASP1 GRIA2 GRIN1 GRIN2A HABP4 HAPLN4 HCN2 HPCA HPCAL4 HSPA12A HTR5A IDS IQSEC2 IQSEC3 JPH3 JPH4 KALRN KBTBD11 KCNA1 KCNA2
KCNC2 KCNH1 KCNH3 KCNJ4 KCNJ9 KCNQ2 KCNS1 KCNT1 KIAA0513 KIAA1549L KIF1A KIF3C KLC1 KLC2 KNDC1 LGI3 LMTK1 LMTK3 LONRF2 LRTM2 LY6H LYNX1 MAP1A MAPK8IP1 MAPK8IP2
MAPRE3 MAPT MGAT5B MOAP1 MPPED1 MT3 MTURN MYO5A MYRIP NALCN NAP1L2 NAP1L5 NAPB NCDN NCS1 NDFIP1 NDRG2 NDRG3 NDRG4 NGEF NMNAT2 NPTXR NRGN NRSN2 NRXN2
NYAP1 OLFM1 OPCML PACSIN1 PAQR6 PCDHGC5 PCSK1N PDE2A PDZD4 PGBD5 PHF24 PHYHIP PIANP PITPNM3 PNMA2 PNMA3 PNMA8A PNMA8B PPFIA4 PPP2R2B PPP2R2C PREPL PRKACB PRKAR1B PRKCG
PRKCZ PRRT1 PRRT2 PSD PSD3 PTPN5 PTPRN2 RAB3A RAB6B RAP1GAP RAPGEF4 RASGRF1 RBFOX1 RCAN2 RIMS3 RIMS4 RNF112 RP11-215A19.2 RP11-231E6.3 RP5-1187M17.10 RPH3A RTN1 RTN3 RUNDC3A RUSC2
SCAMP5 SCN1B SCN2A SCN2B SCN3B SCN8A SEPTIN3 SEPTIN5 SERINC1 SH3GL2 SHC3 SHISA7 SLC12A5 SLC17A7 SLC1A2 SLC22A17 SLC25A23 SLC6A17 SLC6A7 SLC8A2 SMIM43 SNAP25 SNAP91 SNCB SNPH
SOHLH1 SPARCL1 SPTBN4 SRCIN1 ST8SIA3 STMN3 STX1A STX1B STXBP1 STXBP5L SULT4A1 SV2A SV2B SVOP SYN1 SYN2 SYNGR1 SYNGR3 SYNJ1 SYNPR SYP SYT1 SYT11 TAGLN3 TCEAL6
TEF THRA TMEM130 TMEM151A TMEM151B TMEM35A TMEM59L TMOD2 TOM1L2 TPPP TSPAN7 TSPYL4 TTBK1 TUBB4A UNC13A UNC5A USP11 VAMP2 VAT1L VSNL1 VXN YWHAH ZNF214 ZNF365

Gene set: CAMK1G IDG kinase ARCHS4 coexpression
